Organism: Danio rerio
Source: FishEnrichr library Phenotype GeneRIF
Set type: genes linked to the term through PubMed papers that mention both

Genes (13):
- bhlha15 (basic helix-loop-helix family, member a15)
- jag2b (jagged canonical Notch ligand 2b)
- nr5a2 (nuclear receptor subfamily 5, group A, member 2)
- jag1b (jagged canonical Notch ligand 1b)
- rpl36 (ribosomal protein L36)
- dnmt1 (DNA methyltransferase 1)
- vdra (vitamin D receptor a)
- met (MET proto-oncogene, receptor tyrosine kinase)
- cftr (CF transmembrane conductance regulator)
- sox9b (SRY-box transcription factor 9b)
- shha (sonic hedgehog signaling molecule a)
- ptf1a (pancreas associated transcription factor 1a)
- ihha (Indian hedgehog signaling molecule a)

Gene set: acinar cell
